Gene set: STK33
Species: Homo sapiens
Database: Harmonizome dataset Kinase Library Serine Threonine Kinome Atlas
Description: serine/threonine kinase 33.  (NCBI Entrez Gene Database, 65975)
Set type: kinase
Association: substrate-kinase associations from high-thorughput phosphoproteomics data
Measurement: protein phosphorylation by PSPA

Genes (100):
DCLRE1C SYBU PPARGC1A LRRC8A TOR4A AKAP13 C1orf52 MYO3A PLEC RBM12 RBBP6 KIAA1671 MYBPC2 VDR CHD1 CAMSAP2 IL2RA LARP1 NEB TRA2A TRA2B ARHGEF18 ACIN1 ORAI1 NDRG3
SRSF7 ARHGAP19 FRK NCAPD3 NKAP SH3BP4 PELI1 NSMCE4A STK39 MYH6 MYH7 PPM1H IRAG1 MARS1 SRSF6 SRSF1 SRSF3 SRSF2 SHC1 RAB42 PTGDR2 NR1I3 HNRNPA2B1 NHSL1 ZC3HAV1
RAD9A CHERP AEBP2 PLEKHN1 LMOD1 DRD2 TRIM56 DOCK10 HIPK2 PRM1 PRM2 SNW1 PPHLN1 FGG KDM1A ADRA2A GAS2L1 RSRC1 RSRC2 WDR13 DOCK8 CAMSAP1 RBM26 SRSF10 RGS18
NOP2 ANXA2 KCNK12 PFN1 SETD1A NUMB GIT2 DEF6 FXYD1 OSBPL10 TP53 CASR PUM1 SF1 SRRM2 SCAF11 LLGL2 LLGL1 CLK2 CLK3 F2R IFI16 DDX5 MYBPH DGKD
